Pathway: base excision repair pathway
Species: Homo sapiens
Database: Rat Genome Database Pathway Ontology annotations
Description: The base excision repair pathway involves the identification and removal of a damaged base followed by its replacement with the correct nucleotide and ligation of the break in the strand.
Identifier: PW:0000129
Parent terms: is a single-strand DNA repair pathway
Evidence codes: IEA electronic annotation; TAS traceable author statement

Genes annotated directly (4):
- MPG (N-methylpurine DNA glycosylase): IEA from KEGG; IEA
- XRCC1 (X-ray repair cross complementing 1): TAS PMID:16221808; IEA from KEGG
- LIG1 (DNA ligase 1): IEA from KEGG; IEA
- OGG1 (8-oxoguanine DNA glycosylase): TAS PMID:16221808; IEA from KEGG

Genes annotated directly: IEA from KEGG (29):
- TDG (thymine DNA glycosylase)
- APEX2 (apurinic/apyrimidinic endodeoxyribonuclease 2)
- POLB (DNA polymerase beta)
- POLE2 (DNA polymerase epsilon 2, accessory subunit)
- POLL (DNA polymerase lambda)
- NEIL1 (nei like DNA glycosylase 1)
- PARP2 (poly(ADP-ribose) polymerase 2)
- APEX1 (apurinic/apyrimidinic endodeoxyribonuclease 1)
- POLD2 (DNA polymerase delta 2, accessory subunit)
- LIG3 (DNA ligase 3)
- POLE3 (DNA polymerase epsilon 3, accessory subunit)
- SMUG1 (single-strand-selective monofunctional uracil-DNA glycosylase 1)
- POLD3 (DNA polymerase delta 3, accessory subunit)
- POLD4 (DNA polymerase delta 4, accessory subunit)
- HMGB1 (high mobility group box 1)
- MUTYH (mutY DNA glycosylase)
- PARP1 (poly(ADP-ribose) polymerase 1)
- POLD1 (DNA polymerase delta 1, catalytic subunit)
- FEN1 (flap structure-specific endonuclease 1)
- NEIL3 (nei like DNA glycosylase 3)
- PCNA (proliferating cell nuclear antigen)
- MBD4 (methyl-CpG binding domain 4, DNA glycosylase)
- NEIL2 (nei like DNA glycosylase 2)
- PARP4 (poly(ADP-ribose) polymerase family member 4)
- POLE (DNA polymerase epsilon, catalytic subunit)
- POLE4 (DNA polymerase epsilon 4, accessory subunit)
- UNG (uracil DNA glycosylase)
- NTHL1 (nth like DNA glycosylase 1)
- PARP3 (poly(ADP-ribose) polymerase family member 3)
